familial febrile seizures 4
Rattus norvegicus, Alliance of Genome Resources disease annotations

A familial febrile seizures that has material basis in heterozygous mutation the ADGRV1 gene on chromosome 5q14.3.

Identifier: DOID:0111305
Synonyms: familial febrile convulsions 4; FEB4
Parent terms: is a familial febrile seizures
Evidence codes: IEA electronic annotation

Associated genes (1):
- Adgrv1 (adhesion G protein-coupled receptor V1): implicated via orthology, IEA based on ADGRV1 (Hsa)
